protein polymerization (GO:0051258)
Drosophila melanogaster, FlyEnrichr library GO Biological Process 2018

Set type: genes annotated to a Gene Ontology biological process

Genes (13):
ALiX, Cdc42, CG11436, chic, ens, Gel, Khc, msps, ringer, Sas-4, SelR, Tbce, tsr
